Organism: Homo sapiens
Source: miEAA, HMDD precursor

microRNAs (3):
- hsa-mir-200b
- hsa-mir-130a
- hsa-mir-21

microRNA set: Cardiac Fibrosis
